# mmu-miR-196b-5p

Organism: Mus musculus
Source: RegNetwork

Targets (397):
1700018B24Rik, 4930550C14Rik, 6430571L13Rik, 8030474K03Rik, Aak1, Abcb9, Abcc5, Abcg1, Abhd3, Acer2, Acsl1, Actl6a, Acvr2a, Adamts12, Adgrb1, Adrb3, AI837181, AI846148, Aim2, Aktip, Alg9, Amot, Amotl1, Ang, Apba1,
Aqp11, Aqp4, Arg2, Arhgap26, Arhgap28, Arhgef15, Arl2, Arpp21, Atp8a1, Atp8b4, AU019823, Bach1, BC017647, BC020535, Bcl11a, Birc6, Bloc1s6, Btbd7, C77370, Cacnb4, Cadm2, Calm1, Carnmt1, Cask, Casp3,
Ccdc47, Ccnd2, Ccnj, Cd200r1, Cdkn1b, Cdv3, Cdyl, Celf2, Cep350, Chrd, Cimap1b, Clk2, Clk4, Coa6, Cog4, Col14a1, Col16a1, Col1a2, Col24a1, Col2a1, Cpa6, Cpd, Cpeb3, Cpm, Cpne6,
Crtac1, Crtam, Csf2rb2, Ctdnep1, Ctsj, Cyp11a1, Dagla, Dapk1, Dbpht2, Dcaf15, Dcdc2a, Dctn3, Ddx19a, Ddx19b, Dicer1, Dio2, Dip2a, Dmrt2, Dmrtc2, Dnai4, Dnajc18, Dnm3, Dock3, Dpagt1, Dpp4,
Dtna, Ebf2, Eda, Edn2, Eea1, Efcab5, Elf2, Epc2, Epha4, Epha7, Eps15, Erg, Erlin2, Etaa1, Exoc5, Eya4, Ezh2, Fas, Fcgr2b, Fcho1, Fgf14, Fnip1, Foxm1, Foxn1, Foxp2,
Frmd4b, Frmd5, Gabra2, Gabrb1, Gad1, Gas7, Gata6, Gcnt4, Gde1, Gga3, Gltp, Gm11992, Gpcpd1, Gpr101, Gpr156, Gpt, Gtf2a1, Gtsf1, Gusb, Habp4, Hand1, Hcfc1r1, Hdac9, Herc4, Hgf,
Hip1, Hlf, Hmga1, Hmga1b, Hmga2, Hnrnpa2b1, Hook1, Hook2, Hoxa5, Hoxa7, Hoxb6, Hoxb7, Hoxb8, Hoxc8, Hoxd8, Ier2, Igdcc4, Igf2bp1, Igf2bp3, Ihh, Il12a, Ing3, Ing5, Ints6l, Katnbl1,
Kcnc2, Kcnc3, Kcne5, Kcnh2, Kcnj6, Kdm5a, Kdm7a, Kif21b, Kif22, Klf8, Klhl29, Krcc1, Krt71, Krt79, Larp4, Lcorl, Lgals1, Limk2, Lims1, Lin28a, Lin28b, Lmbrd1, Lonrf3, Loricrin, Lrig2,
Lrp4, Lrrc4b, Lrrc58, Ltn1, Lyset, Macrod2, Mad2l2, Mageb4, Mak, Map1b, Map3k1, Map4k3, Mecp2, Mef2c, Mfng, Mgat4a, Mical1, Mid2, Mief1, Mif4gd, Mrtfb, Msi2, Nap1l1, Ncapd3, Ncdn,
Ncoa2, Ncs1, Ndc1, Neb, Nemp1, Nlrp4c, Nme4, Npy1r, Nr2c2, Nr6a1, Nras, Nrk, Nrxn1, Nxf1, Odz1, Osmr, Otx1, Pa2g4, Pacrgl, Paip1, Parp16, Pbx1, Pbx3, Pcdh19, Pcyt1b,
Pde4dip, Pdgfra, Peg10, Per1, Phf20, Phf6, Plb1, Plcb2, Plpp6, Plscr4, Plxnd1, Poglut2, Pogz, Pomt2, Popdc1, Ppp1r13l, Ppp1r16b, Ppp6r2, Prlr, Prss44, Prtg, Psmd11, Psmd9, Psrc1, Ptpra,
Ptprg, Rab11fip1, Rab6b, Rad23b, Ranbp10, Rasgef1c, Rassf3, Rassf7, Rbbp7, Rbm26, Rbm42, Rbms3, Rbpj, Rcc2, Rdx, Rgl2, Rictor, Riok3, Rlim, Rnf5, Rock1, Rp1, Rpgrip1l, Rpl12, Rprd2,
Rspo2, Rwdd4a, Rxfp2, Sall3, Schip1, Sdcbp, Sec24d, Senp3, Serinc5, Serpina3c, Sfmbt1, Shisal2b, Slc25a14, Slc25a22, Slc26a6, Slc31a1, Slc33a1, Slc35f4, Slc5a1, Slc8a1, Slc8a2, Slc9a6, Slco2a1, Slpi, Smarcc1,
Smim45, Sntg1, Snx16, Sorcs1, Sox11, Sox12, Spaca6, Sptbn2, Ssr1, Stam, Stau1, Stox2, Syncrip, Syt9, Tafa5, Taok1, Tead4, Tgds, Tgfbr3, Tigd4, Tle1, Tmc2, Tmem106b, Tmem178b, Tmod2,
Tmprss11f, Tnfrsf4, Tnr, Tox3, Tpst2, Trappc11, Trerf1, Trir, Trps1, Tsc1, Tsen34, Tspan12, Tspan18, Ttll4, Tyrp1, Uap1, Uba1, Ube2b, Ube2g1, Uhrf2, Ulk3, Unc119, Uqcc2, Virma, Vsnl1,
Wdr37, Wrnip1, Yod1, Ywhaz, Zbtb26, Zbtb39, Zcchc13, Zdhhc21, Zfp148, Zfp182, Zfp207, Zfp354b, Zfp385b, Zfp462, Zfp606, Zfp619, Zfp655, Zfp710, Zmat4, Zmynd11, Zscan12, Zzz3
